TG(16:1(9Z)/20:2n6/18:3(9Z,12Z,15Z))
Homo sapiens, Harmonizome dataset HMDB Metabolites of Enzymes

Link: http://www.hmdb.ca/metabolites/HMDB48802
Set type: metabolite
Association: protein-metabolite associations by manual literature curation
Measurement: association by literature curation

Genes (34):
APOA1, APOA4, APOA5, APOB, APOC3, APOE, CD36, CEL, CES1, CETP, CPT1A, CPT1B, CPT2, DGAT1, DGAT2, LIPA, LIPC, LIPE, LIPF, LIPG, LPL, MGLL, MOGAT1, MOGAT2, MOGAT3,
MTTP, P4HB, PLB1, PNLIP, PNLIPRP1, PNLIPRP2, PNPLA3, PNPLA4, SLC27A1
